# NAD(P)+ transhydrogenase (Si-specific) activity

Organism: Escherichia coli K-12
Source: Gene Ontology annotations
Aspect: molecular function
Evidence codes: IDA direct assay; IEA electronic annotation

Catalysis of the reaction: NADPH + NAD+ = NADP+ + NADH.

Genes annotated directly (1):
- sthA (soluble pyridine nucleotide transhydrogenase): enables, IDA PMID:21545646; IDA PMID:9922271; IEA

Identifier: GO:0003957
Synonyms: NAD(P) transhydrogenase (B-specific) activity; NAD(P)+ transhydrogenase (B-specific) activity
Parent terms: is a oxidoreductase activity, acting on NAD(P)H as acceptor
